spermatid activation defective WBPhenotype:0000390
Caenorhabditis elegans, WormEnrichr library Phenotypes WormBase 2018

Set type: genes associated with a phenotype

Genes (9):
- dcr-1 (Death-promoting deoxyribonuclease)
- prg-1 (Piwi-like protein 1)
- rrf-3 (RNA-directed RNA polymerase)
- snf-10 (Transporter)
- spe-1
- spe-12 (uncharacterized protein)
- spe-4 (Presenilin spe-4)
- spe-48 (UBA domain-containing protein)
- spe-8 (Spermatocyte protein spe-8)
